piRNA processing
Mus musculus, Gene Ontology annotations

A process leading to the generation of a functional piRNA. piRNAs (Piwi-associated RNAs) are a class of 24- to 30-nucleotide RNAs derived from repeat or complex DNA sequence elements and processed by a Dicer-independent mechanism.

Identifier: GO:0034587
Synonyms: piRNA biogenesis; PIWI-associated RNA biogenesis; PIWI-associated RNA processing
Parent terms: is a regulatory ncRNA processing
Child terms with annotated genes: secondary piRNA processing (5); primary piRNA processing (2)
Aspect: biological process
Evidence codes: IBA biological aspect of ancestor; IDA direct assay; IEA electronic annotation; IMP mutant phenotype; ISO sequence orthology

Genes annotated directly (19):
- Ddx4 (DEAD box helicase 4): involved in, IMP PMID:20439430
- Exd1 (exonuclease 3'-5' domain containing 1): involved in, IMP PMID:26669262; IBA
- Fbxo24 (F-box protein 24): acts upstream of or within, IMP PMID:38470475
- Fkbp6 (FK506 binding protein 6): involved in, IMP PMID:22902560; IBA
- Gpat2 (glycerol-3-phosphate acyltransferase 2, mitochondrial): involved in, IMP PMID:23611983
- Henmt1 (HEN1 methyltransferase homolog 1 (Arabidopsis)): involved in, IDA PMID:17652135; IBA
- Mael (maelstrom spermatogenic transposon silencer): involved in, IMP PMID:18694567; IMP PMID:20011505; IBA
- Mov10l1 (Mov10 like RISC complex RNA helicase 1): involved in, IMP PMID:20534472; IMP PMID:20547853; IMP PMID:23166510; IMP PMID:25762440
- Piwil1 (piwi-like RNA-mediated gene silencing 1): involved in, IBA
- Piwil2 (piwi-like RNA-mediated gene silencing 2): involved in, IDA PMID:17446352; IMP PMID:22020280; IMP PMID:23706823; IDA PMID:26669262; 1 more
- Piwil4 (piwi-like RNA-mediated gene silencing 4): involved in, IMP PMID:17395546; IMP PMID:22020280; IDA PMID:26669262; IBA
- Pld6 (phospholipase D family member 6): involved in, IMP PMID:21397848; IBA
- Pnldc1 (poly(A)-specific ribonuclease (PARN)-like domain containing 1): involved in, IEA; ISO
- Tdrd1 (tudor domain containing 1): involved in, IMP PMID:19465913; IBA
- Tdrd12 (tudor domain containing 12): involved in, IMP PMID:24067652
- Tdrd6 (tudor domain containing 6): involved in, IBA
- Tdrd7 (tudor domain containing 7): involved in, IBA
- Tdrd9 (tudor domain containing 9): involved in, IMP PMID:20059948; IMP PMID:28633017
- Tdrkh (tudor and KH domain containing protein): involved in, IMP PMID:23714778; IBA; IEA

Shown not to apply (1):
- Tex15 (testis expressed gene 15 meiosis and synapsis associated): involved in, IMP PMID:32381626

Further genes annotated to more specific terms (1):
- Gtsf1 (gametocyte specific factor 1)
